Organism: Homo sapiens
Source: Gene Ontology annotations
Aspect: biological process
Evidence codes: IBA biological aspect of ancestor; IDA direct assay; IEA electronic annotation; ISS sequence or structural similarity; NAS non-traceable author statement

Genes annotated directly (10):
- CD68 (CD68 molecule): involved in, IEA
- CX3CL1 (C-X3-C motif chemokine ligand 1): involved in, ISS (occurs in aortic smooth muscle cell; part of cellular response to tumor necrosis factor; occurs in aortic smooth muscle cell; happens during phosphatidylinositol 3-kinase/protein kinase B signal transduction; occurs in aortic smooth muscle cell)
- CX3CR1 (C-X3-C motif chemokine receptor 1): involved in, ISS (occurs in aortic smooth muscle cell; part of cellular response to tumor necrosis factor; occurs in aortic smooth muscle cell; happens during phosphatidylinositol 3-kinase/protein kinase B signal transduction; occurs in aortic smooth muscle cell)
- FZD1 (frizzled class receptor 1): involved in, IDA PMID:10557084
- HILPDA (hypoxia inducible lipid droplet associated): involved in, IDA PMID:15930302; IBA
- IL6 (interleukin 6): involved in, IDA PMID:30279168; NAS PMID:33471392
- IL6R (interleukin 6 receptor): involved in, IDA PMID:30279168; NAS PMID:33471392
- IL6ST (interleukin 6 cytokine family signal transducer): involved in, IDA PMID:30279168; NAS PMID:33471392
- S100A8 (S100 calcium binding protein A8): involved in, IEA
- S100A9 (S100 calcium binding protein A9): involved in, IBA

Complexes and other annotated entities (2):
- Interleukin-6 sIL6R-mIL6ST receptor-ligand trans-signalling complex: involved in, NAS PMID:33471392
- Membrane bound interleukin-6 mIL6R receptor-ligand cluster-signalling complex: involved in, IDA PMID:30279168

GO term: autocrine signaling
Signaling between cells of the same type. The signal produced by the signaling cell binds to a receptor on, and affects a cell of the same type.
Identifier: GO:0035425
Synonyms: autocrine signalling
Parent terms: is a cell-cell signaling
